# Floppy lid syndrome

Organism: Homo sapiens
Source: DisGeNET, all sources
Class: Disease or Syndrome

Score below 0.1, mostly text-mined (6):
CALM1 CALM2 CALM3 ELN MMP9 PPP1R3C

UMLS: C0339084
